# GOBP_REGULATION_OF_AMPA_RECEPTOR_ACTIVITY

Organism: Homo sapiens
Source: MSigDB 2026.2.Hs, GO biological process

regulation of AMPA receptor activity

Members (12):
CACNG3 CACNG8 CACNG2 CACNG7 MINK1 CNIH3 CNIH2 CACNG4 ADAM22 CACNG5 PRRT1 LGI1

Exact source: GO:2000311
